Organism: Homo sapiens
Source: Enrichr library GWAS Catalog 2025
Set type: genes mapped to variants associated with a trait
Resource: https://www.ebi.ac.uk/gwas

Genes (56):
- ADRB1 (adrenoceptor beta 1)
- AGT (angiotensinogen)
- ARHGAP24 (Rho GTPase activating protein 24)
- ARHGAP42 (Rho GTPase activating protein 42)
- ATP2B1 (ATPase plasma membrane Ca2+ transporting 1)
- ATXN2 (ataxin 2)
- BLK (BLK proto-oncogene, Src family tyrosine kinase)
- BMAL1 (basic helix-loop-helix ARNT like 1)
- CABCOCO1 (ciliary associated calcium binding coiled-coil 1)
- CACNB2 (calcium voltage-gated channel auxiliary subunit beta 2)
- CACNG5 (calcium voltage-gated channel auxiliary subunit gamma 5)
- CASZ1 (castor zinc finger 1)
- CLCN6 (Cl-/H+ antiporter 6)
- CRIP3 (cysteine rich protein 3)
- CSK (C-terminal Src kinase)
- CYP17A1 (cytochrome P450 family 17 subfamily A member 1)
- CYP1A1 (cytochrome P450 family 1 subfamily A member 1)
- EBF1 (EBF transcription factor 1)
- EDN3 (endothelin 3)
- FES (FES proto-oncogene, tyrosine kinase)
- FGF5 (fibroblast growth factor 5)
- FIGN (fidgetin, microtubule severing factor)
- FURIN (furin, paired basic amino acid cleaving enzyme)
- GATA4 (GATA binding protein 4)
- GNAS (GNAS complex locus)
- GRB14 (growth factor receptor bound protein 14)
- HFE (homeostatic iron regulator)
- INSR (insulin receptor)
- JAG1 (jagged canonical Notch ligand 1)
- KCNK3 (potassium two pore domain channel subfamily K member 3)
- LRRC10B (leucine rich repeat containing 10B)
- LSP1 (lymphocyte specific protein 1)
- MECOM (MDS1 and EVI1 complex locus)
- MTHFR (methylenetetrahydrofolate reductase)
- NEDD8 (NEDD8 ubiquitin like modifier)
- NOS3 (nitric oxide synthase 3)
- NPPB (natriuretic peptide B)
- NPR3 (natriuretic peptide receptor 3)
- NT5C2 (5'-nucleotidase, cytosolic II)
- PDE3A (phosphodiesterase 3A)
- PIK3CG (phosphatidylinositol-4,5-bisphosphate 3-kinase catalytic subunit gamma)
- PLEKHG1 (pleckstrin homology and RhoGEF domain containing G1)
- RELA (RELA proto-oncogene, NF-kB subunit)
- RSPO3 (R-spondin 3)
- SH2B3 (SH2B adaptor protein 3)
- SIPA1 (signal-induced proliferation-associated 1)
- SLC22A7 (solute carrier family 22 member 7)
- SLC4A7 (solute carrier family 4 member 7)
- SOX6 (SRY-box transcription factor 6)
- TBX3 (T-box transcription factor 3)
- TBX5 (T-box transcription factor 5)
- TNNT3 (troponin T3, fast skeletal type)
- TRIM36 (tripartite motif containing 36)
- TTYH2 (tweety family member 2)
- ULK3 (unc-51 like kinase 3)
- ZNF831 (zinc finger protein 831)

Gene set: SYSTOLIC BP (CIGARETTE SMOKING INTERACTION)
